microRNA set: OR10D1P
Species: Homo sapiens
Database: miEAA, miRTarBase mature

microRNAs (1):
- hsa-miR-335-5p
